IRF9
Homo sapiens, Harmonizome dataset Pathway Commons Protein-Protein Interactions

interferon regulatory factor 9.  (NCBI Entrez Gene Database, 10379)

Link: http://www.ncbi.nlm.nih.gov/gene/10379
Set type: interacting protein
Association: protein-protein associations from low-throughput or high-throughput protein-protein interaction data
Measurement: association by data aggregation

Genes (487):
ABI1, ABR, ACAP2, ACSF2, ADRM1, AGK, ANAPC7, ANKFY1, ANXA6, ANXA9, AP1S1, AP2A1, AP2A2, AP2B1, AP2M1, AP3B1, AP3D1, AP3M1, AP3S1, APPL2, ARAF, ARAP3, ARCN1, ARF6, ARFGEF1,
ARFGEF2, ARFRP1, ARHGAP1, ARHGAP17, ARHGAP18, ARHGAP8, ARHGEF1, ARHGEF10L, ARHGEF2, ARHGEF26, ARID3B, ARL15, ARL2, ARL5A, ARL6IP1, ARL8B, ATG3, ATP6V0C, ATP6V1A, ATP6V1B2, ATP6V1C2, ATP6V1D, ATP6V1E1, ATP6V1H, ATR,
BAIAP2, BCAP31, BIN1, BLOC1S1, BLOC1S2, BLOC1S4, BNIP1, CAB39, CALM1, CALR, CASK, CDC23, CDC42, CDC42BPB, CDC42BPG, CDC42SE2, CDIPT, CDK1, CDK11A, CDK5, CHEK1, CHMP6, CHP1, CIB1, CISD2,
CKAP5, CLASP2, CLCN7, CLN5, CLPB, CLTA, COG3, COG4, COG5, COPB1, COPB2, COPE, COPZ1, CPLX1, CREBBP, CSNK1D, CSNK2A2, CTSA, CUX1, DACH2, DCTN2, DGKQ, DIAPH1, DMRTC2, DNM1L,
DNMT3A, DOCK1, DOCK5, DOP1B, DTNBP1, DUSP3, DYNC1I2, DYNC1LI1, DYNC1LI2, DYNLL1, DYNLRB1, ECSIT, EGFR, EHD1, EHD4, ELAVL1, ELMO3, EPB41L2, EPB41L5, EPHB2, ERBB3, ERBIN, ERGIC1, ERGIC2, ERLIN2,
EXOC1, EXOC2, EXOC3, EXOC4, EXOC5, EXOC6, EXOC7, EXOC8, EXPH5, FERMT1, FGD3, FGD4, FIG4, FLII, FNBP1L, GADD45GIP1, GALC, GAPVD1, GBA1, GBF1, GDI2, GM2A, GNA11, GNAQ, GOLGA7,
GOLIM4, GOLPH3, GOLPH3L, GOLT1B, GOPC, GOSR1, GOSR2, GPRC5A, GRTP1, GSK3B, GTPBP1, HAUS1, HAUS3, HAX1, HGS, HIP1, HIP1R, HLA-B, HOOK1, HOOK2, HOXC9, HTT, IFNA1, IFNAR2, ILK,
IRF1, IRF2BP1, IST1, ITPK1, JAK1, KHDRBS1, KIF11, KIF5B, KLC1, KLC2, KLC4, KNTC1, LAMP1, LAMP2, LAMTOR3, LANCL1, LEMD3, LIN7C, LRBA, LSG1, LYN, MAD2L1, MAP1S, MAP2K2, MAP2K3,
MAP2K4, MAPK1, MAPK13, MAPK14, MAPK3, MAPK8, MAPKAPK2, MCM2, MOB1B, MON2, MOSPD2, MTOR, MVB12A, MVP, MYO1F, MYO6, MYOF, NAAA, NAGLU, NAPA, NAPG, NCAPG, NCSTN, NEDD1, NEK6,
NEK9, NEU1, NF1, NF2, NFKB1, NIBAN2, NKIRAS2, NR2E3, NRAS, NSF, NUDC, OSBP, OSBPL11, OSBPL3, OSBPL8, OXSR1, PACSIN2, PCTP, PCYOX1, PDCD4, PDS5A, PDS5B, PDZD8, PGAM5, PHLDA2,
PHLDA3, PICK1, PIK3R1, PIK3R4, PITPNA, PITPNM1, PLA2G4A, PLEK2, PLEKHA1, PLEKHF2, PLIN3, PMF1, POU2F1, PPM1B, PPP1CA, PPP2R1B, PPP2R2A, PPT1, PRKAA1, PRKAB1, PRKAG1, PRKAR2A, PRKDC, PSAP, PSEN1,
PTK2, PTK2B, PTP4A1, PTPN1, PTPN6, PTPN9, RAB13, RAB18, RAB1A, RAB1B, RAB20, RAB21, RAB25, RAB2A, RAB35, RAB3GAP2, RAB43, RAB5A, RAB5B, RAB7A, RAB8A, RAB9A, RABL2A, RAC1, RALA,
RALB, RANBP1, RANGAP1, RAP1A, RAP1GDS1, RAP2B, RB1, RBX1, RELA, REPS1, RHEB, RHOA, RHOF, RHOG, RHOT1, RHOT2, RIC8A, RIN1, RINT1, RMND1, ROCK1, RPS6KA1, RPS6KA3, RPS6KA4, RPS6KA5,
RRAS, RRAS2, RSU1, RUFY1, S100A13, SACM1L, SCAMP1, SCAMP2, SCAMP3, SCAMP4, SCARB2, SCFD2, SCYL1, SDF4, SEC22B, SEC31A, SEC61A1, SEC61B, SEC61G, SEL1L, SELENBP1, SEPTIN10, SEPTIN11, SEPTIN2, SEPTIN7,
SEPTIN8, SEPTIN9, SFT2D2, SGK3, SH2D3A, SH3BP1, SH3GL2, SH3GLB1, SH3GLB2, SHD, SIGMAR1, SKP1, SLC30A9, SMAD2, SMAD4, SMC1A, SMC3, SMC4, SNAP23, SNAP29, SNAPIN, SNF8, SNTB2, SNX1, SNX12,
SNX13, SNX14, SNX15, SNX17, SNX2, SNX27, SNX3, SNX4, SNX5, SNX6, SNX7, SNX8, SNX9, SPC25, STAM, STARD7, STAT1, STAT2, STAT3, STAT5A, STAT5B, STAT6, STEAP3, STK38, STK39,
STOML2, STX12, STX17, STX18, STX3, STX4, STX5, STX7, STXBP2, STXBP3, SYK, SYNJ2BP, TAGLN2, TAOK1, TAOK3, TAP1, TAP2, TBC1D1, TBC1D10B, TBC1D15, TBC1D17, TBC1D4, TBC1D9B, TELO2, TGFBRAP1,
TJP2, TLN1, TLX2, TLX3, TM9SF1, TMED1, TNFAIP8, TNK1, TOP1, TRAPPC3, TRAPPC4, TRAPPC5, TRIM28, TSC1, TSG101, TTC19, TTI1, TUBGCP2, TXLNA, UNC93B1, URGCP, USE1, USO1, USP9X, VAC14,
VAMP3, VAPA, VAPB, VASP, VENTX, VPS11, VPS16, VPS18, VPS25, VPS26A, VPS28, VPS29, VPS33A, VPS33B, VPS35, VPS36, VPS37B, VPS39, VPS45, VPS51, VPS52, VRK1, VTA1, WASH2P, WASHC4,
WASHC5, WDFY1, WDFY3, WLS, XPO4, XPO7, XPOT, YIF1A, YKT6, ZFPL1, ZW10, ZWILCH
